Gene set: TMED5
Species: Homo sapiens
Database: Harmonizome dataset Pathway Commons Protein-Protein Interactions
Description: transmembrane emp24 protein transport domain containing 5.  (NCBI Entrez Gene Database, 50999)
Link: http://www.ncbi.nlm.nih.gov/gene/50999
Set type: interacting protein
Association: protein-protein associations from low-throughput or high-throughput protein-protein interaction data
Measurement: association by data aggregation

Genes (23):
- WNT10A (Wnt family member 10A)
- PRMT6 (protein arginine methyltransferase 6)
- WNT16 (Wnt family member 16)
- WNT1 (Wnt family member 1)
- WNT11 (Wnt family member 11)
- UBC (ubiquitin C)
- WNT5A (Wnt family member 5A)
- WNT3 (Wnt family member 3)
- WNT2 (Wnt family member 2)
- WNT7A (Wnt family member 7A)
- WNT8B (Wnt family member 8B)
- WNT9B (Wnt family member 9B)
- WNT9A (Wnt family member 9A)
- NRF1 (nuclear respiratory factor 1)
- WNT8A (Wnt family member 8A)
- WNT7B (Wnt family member 7B)
- WNT10B (Wnt family member 10B)
- WNT5B (Wnt family member 5B)
- WNT3A (Wnt family member 3A)
- LMAN1 (lectin, mannose binding 1)
- WNT4 (Wnt family member 4)
- WNT2B (Wnt family member 2B)
- WNT6 (Wnt family member 6)
